CRY1 (Homo sapiens): relations recorded in MSigDB transcription factor motif sets

CRY1 has its expression controlled by AR; FOXF2; GTF3A; NKX2-1; NRF1; PAX3; RUNX1; SP1; SP3; STAT1; STAT2; ZBTB14.